GOBP_NEUROMUSCULAR_PROCESS_CONTROLLING_BALANCE
Homo sapiens, MSigDB 2026.2.Hs, GO biological process

neuromuscular process controlling balance

Exact source: GO:0050885

Members (19):
- CDH23 (cadherin related 23)
- CLN3 (CLN3 lysosomal/endosomal transmembrane protein, battenin)
- CLRN1 (clarin 1)
- CNTNAP1 (contactin associated protein 1)
- DCANP1 (dendritic cell associated nuclear protein 1)
- DLG4 (discs large MAGUK scaffold protein 4)
- MYO7A (myosin VIIA)
- NEUROG1 (neurogenin 1)
- NLGN2 (neuroligin 2)
- NRXN1 (neurexin 1)
- PAFAH1B1 (platelet activating factor acetylhydrolase 1b regulatory subunit 1)
- PCDH15 (protocadherin related 15)
- REST (RE1 silencing transcription factor)
- SHANK1 (SH3 and multiple ankyrin repeat domains 1)
- SHANK3 (SH3 and multiple ankyrin repeat domains 3)
- TIFAB (TIFA inhibitor)
- TPP1 (tripeptidyl peptidase 1)
- USH1C (USH1 protein network component harmonin)
- USH1G (USH1 protein network component sans)
